Transcription factor: YY2 (YY2 transcription factor)
Species: Homo sapiens
Database: ChEA3 tissue library, cervix
Content: genes co-expressed with the factor in samples of this tissue

Co-expressed genes (300):
ACAD9, CCNL2, GOLGA8B, GOLGA8A, YBX3, ILF3, MBTPS2, XPO5, DDX39B, OGT, FAN1, NOP2, SLC46A1, CDRT4, CSGALNACT1, CPSF7, ASXL1, SPIN3, SLC38A2, NUP160, KAT2A, FAM156A, SLC7A6, TRIM66, TAMM41,
MRPS25, NR2C2, FNBP4, PAN2, HERC2P2, PARP6, MARS1, AC064850.4, CAMKK1, TUBGCP4, SLC29A2, PPRC1, PDE8A, ZFYVE27, NUP85, IL17RB, GTPBP2, ENOSF1, MARCHF6, FANCI, MCM3, DCAF8, LRP8, DUSP5P1, SLC38A1,
UBE2G2, DDX31, ERCC3, FUS, SNRNP200, MCIDAS, ZNF202, ZNF692, CAD, PJVK, MKS1, SEMA6D, COL4A5, CLK2, RP11-30L15.4, FBXO17, EXOG, DDX12P, MTHFD1L, STAT5B, AC024937.6, NUP210, NFATC2IP, TRIM27, SRSF2,
RAD54L, ZNF239, TANC1, AARS1, PTCD2, PHB1P9, SCML2, PDCD11, CHDH, PRMT3, ACADVL, KRT8P39, MYO19, HERC2P9, CTPS1, MACROH2A1, PABPC4, CNNM3, SLC22A5, RBM39, OR7E128P, ARHGEF4, RCOR3, KIAA0753, DCAF1,
ANAPC5, TCERG1, HEATR1, WDR27, NEK9, SYBU, DMAP1, COG1, CPSF6, CRTC3, QSOX2, TRMU, POLR3E, ZNF740, SHTN1, ADAMTS13, NAT10, CLDN20, METTL3, HERC2P3, CH17-258A22.4, MTG1, MTARC1, AC093838.4, GANAB,
PHF12, HEATR6, TYSND1, ZNF621, MZF1, ANAPC7, MTARC2, SCML1, SETD6, DIS3L, SPRN, TMEM44, MSTO1, RP11-22B23.1, NFXL1, EWSR1, IQCB1, SLC25A36, KNTC1, SDHAP3, ZBTB37, AKR7A2P1, CREBZF, SLC16A13, SRD5A1,
CCDC14, CDCA7, CES3, CHKA, SPIN2A, SCO1, MOV10, MID1IP1, APBB3, BRCA1, MAST2, AHCTF1, CORT, TSR1, CPLANE1, AKAP1, GOLGA2P5, METAP1D, ANGEL1, MAP3K15, TFRC, TUBG2, GLB1L2, CELF1, TRAF5,
RAF1, CPS1, WASH2P, AC138969.4, SCARB1, PFAS, ZNF496, FBF1, MAN2A2, WNT10B, KIF22, DDX51, PRDM15, POLR1B, ZNF507, HUWE1, TICRR, ME3, CCDC57, NHS, DNAJA3, MDN1, TCF24, LRPPRC, IARS1,
GCDH, ZKSCAN8, CPT1A, PRKDC, KIF21A, RECQL5, DPH7, CNTF, FAM120C, OTUD3, ELAC2, XBP1, LETMD1, TPCN1, STK36, AGO2, UPF3A, HCN3, RBP5, DDX17, RPSAP13, SRSF10, PRPF38B, NEU3, FAM229A,
LARS2, ZNF696, ACACA, PRTG, RP11-114F3.5, PMS1, PPIP5K1, NHLRC2, CEP85, IREB2, XPOT, TUT4, WDR45, MMS19, MYBBP1A, TSEN54, PSEN2, CNTROB, CDK5RAP3, PHKA2, RAP1GAP2, POGK, EFCAB13, TXLNG, DDX11,
WASH3P, IFT140, IVD, NLE1, NSUN2, SUGP2, NUDT13, PELP1, INHBC, SFXN4, AC012358.4, CIAO1, VN2R10P, POLE, E2F3, RBBP7, SEC31B, FAM156B, SNTB1, SPG11, FAM219B, EIF5P2, TRMT1, STX16, MPP3,
SFSWAP, UBR4, GCN1, ENTR1, ESRP2, DMD, ZDBF2, LAMC3, SETD1B, HNRNPA2B1, ABCA3, SLC10A5, CPNE7, INO80, MAT2A, NPIPB6, NCR3LG1, SNX18P1Y, OGA, NAA25, RP11-619A10.1, TENT4A, HCN4, PPP2R3B, TSEN2
